peroxisomal importomer complex (GO:1990429)
Mus musculus, miEAA, GO Annotations indirect mature

microRNAs (15):
mmu-miR-10a-5p mmu-miR-1192 mmu-miR-10b-5p mmu-miR-339-5p mmu-miR-3082-5p mmu-miR-665-3p mmu-miR-669e-5p mmu-miR-431-5p mmu-miR-1195 mmu-miR-804 mmu-miR-495-3p mmu-miR-3089-5p mmu-miR-706 mmu-miR-1912-3p mmu-miR-494-3p
